Organism: Homo sapiens
Source: Enrichr library GlyGen Glycosylated Proteins 2022
Set type: proteins carrying a glycan
Resource: https://www.glygen.org/

Genes (27):
- ARSA (arylsulfatase A)
- BACE1 (beta-secretase 1)
- C3 (complement C3)
- CD14 (CD14 molecule)
- CD2 (CD2 molecule)
- CD59 (CD59 molecule (CD59 blood group))
- EFNA1 (ephrin A1)
- EGFR (epidermal growth factor receptor)
- HSP90B1 (heat shock protein 90 beta family member 1)
- IFNG (interferon gamma)
- ITGA5 (integrin subunit alpha 5)
- ITGB1 (integrin subunit beta 1)
- ITIH4 (inter-alpha-trypsin inhibitor heavy chain 4)
- LAMP1 (lysosome associated membrane protein 1)
- LGALS3BP (galectin 3 binding protein)
- LGMN (legumain)
- LPO (lactoperoxidase)
- LTF (lactotransferrin)
- MFGE8 (milk fat globule EGF and factor V/VIII domain containing)
- MPO (myeloperoxidase)
- NAGA (alpha-N-acetylgalactosaminidase)
- PIGR (polymeric immunoglobulin receptor)
- PLAT (plasminogen activator, tissue type)
- PSAP (prosaposin)
- TF (transferrin)
- TNC (tenascin C)
- UMOD (uromodulin)

Gene set: G80966KZ
